Organism: Homo sapiens
Source: miEAA, miRWalk GO mature

microRNAs (40):
- hsa-miR-1-3p
- hsa-miR-100-5p
- hsa-miR-101-3p
- hsa-miR-10a-5p
- hsa-miR-10b-5p
- hsa-miR-124-3p
- hsa-miR-1270
- hsa-miR-1296-5p
- hsa-miR-132-3p
- hsa-miR-155-5p
- hsa-miR-15a-5p
- hsa-miR-16-5p
- hsa-miR-17-5p
- hsa-miR-183-5p
- hsa-miR-192-5p
- hsa-miR-193b-3p
- hsa-miR-196a-5p
- hsa-miR-20a-5p
- hsa-miR-21-5p
- hsa-miR-23b-3p
- hsa-miR-24-3p
- hsa-miR-25-3p
- hsa-miR-26b-5p
- hsa-miR-299-3p
- hsa-miR-30b-5p
- hsa-miR-30c-5p
- hsa-miR-320b
- hsa-miR-324-5p
- hsa-miR-373-3p
- hsa-miR-423-3p
- hsa-miR-506-3p
- hsa-miR-522-3p
- hsa-miR-559
- hsa-miR-589-5p
- hsa-miR-620
- hsa-miR-624-3p
- hsa-miR-877-3p
- hsa-miR-92a-3p
- hsa-miR-93-5p
- hsa-miR-935

microRNA set: GO0006119 oxidative phosphorylation
